# cell migration involved in sprouting angiogenesis

Organism: Canis lupus familiaris
Source: Gene Ontology annotations
Aspect: biological process
Evidence codes: IEA electronic annotation; ISS sequence or structural similarity

The orderly movement of endothelial cells into the extracellular matrix in order to form new blood vessels involved in sprouting angiogenesis.

Genes annotated directly (1):
- VEGFA (vascular endothelial growth factor A): involved in, ISS

Genes annotated directly: involved in, IEA (13):
ADTRP, CDH5, EGR3, EHD4, EPHB4, GPLD1, GREM1, LOC100856339, MIA3, MICALL1, MMRN2, PACSIN2, SRF

Identifier: GO:0002042
Parent terms: is a blood vessel endothelial cell migration; part of sprouting angiogenesis
